# WAY-322786

Organism: Homo sapiens
Source: Probes & Drugs

Targets (11):
- KDM4E (lysine demethylase 4E): biochemical pActivity 4.5
- CASP1 (caspase 1): biochemical pActivity 5.7
- ALDH1A1 (aldehyde dehydrogenase 1 family member A1): biochemical pActivity 4.7
- GAA (alpha glucosidase): biochemical pActivity 4.25
- GLA (galactosidase alpha): biochemical pActivity 4.35
- HPGD (15-hydroxyprostaglandin dehydrogenase): biochemical pActivity 5.4
- IMPA1 (inositol monophosphatase 1): biochemical pActivity 6.2
- AMPC: biochemical pActivity 6.15
- CASP7 (caspase 7): biochemical pActivity 5.6
- HSD17B10 (hydroxysteroid 17-beta dehydrogenase 10): biochemical pActivity 4.9
- RXFP1 (relaxin family peptide receptor 1): biochemical pActivity 4.5
